# regulation of nuclear-transcribed mRNA catabolic process, deadenylation-dependent decay

Organism: Gallus gallus
Source: Gene Ontology annotations
Aspect: biological process
Evidence codes: IEA electronic annotation

Any process that modulates the frequency, rate or extent of nuclear-transcribed mRNA catabolic process, deadenylation-dependent decay.

Genes annotated directly (1):
- RC3H1 (ring finger and CCCH-type domains 1): involved in, IEA

Further genes annotated to more specific terms (18):
PAPD5, HNRNPD, CPEB3, HELZ, CNOT7, HNRNPU, PAIP1, IGF2BP1, TNRC6C, AGO2, ZFP36L1, ZFP36L2, PAPD7, DHX36, CSDE1, YBX1, A0A8V0YHR3, CNOT1

Identifier: GO:1900151
Synonyms: regulation of deadenylation-dependent mRNA decay; regulation of mRNA breakdown, deadenylation-dependent decay; regulation of mRNA catabolic process, deadenylation-dependent; regulation of mRNA catabolic process, deadenylylation-dependent; regulation of mRNA catabolism, deadenylation-dependent; regulation of mRNA catabolism, deadenylylation-dependent
Parent terms: is a regulation of mRNA stability
Regulates: regulates nuclear-transcribed mRNA catabolic process, deadenylation-dependent decay
Child terms with annotated genes: negative regulation of nuclear-transcribed mRNA catabolic process, deadenylation-dependent decay (8); positive regulation of nuclear-transcribed mRNA catabolic process, deadenylation-dependent decay (10)
